Organism: Mus musculus
Source: Gene Ontology annotations
Aspect: biological process
Evidence codes: IMP mutant phenotype

Genes annotated directly (1):
- Nfib (nuclear factor I/B): involved in, IMP PMID:21513708

GO term: lung ciliated cell differentiation
The process in which a relatively unspecialized cell acquires specialized features of a lung ciliated cell. A lung ciliated cell is a specialized lung epithelial cell that contains cilia for moving substances released from lung secretory cells.
Identifier: GO:0061141
Parent terms: is a lung epithelial cell differentiation; is a multi-ciliated epithelial cell differentiation
